Organism: Rattus norvegicus
Source: Alliance of Genome Resources disease annotations
Evidence codes: IEA electronic annotation

Associated genes (1):
- Maoa (monoamine oxidase A): implicated via orthology, IEA based on MAOA (Hsa), Maoa (Mmu)

Disease: Brunner syndrome
An amino acid metabolic disorder characterized by recessive X-linked inheritance, impaired monoamine metabolism, impulsive aggressiveness and mild mental retardation that has material basis in mutation in the MAOA gene on chromosome Xp11.
Identifier: DOID:0060693
Synonyms: BRNRS; MAOA-RELATED CONDITION; monoamine oxidase A deficiency
Parent terms: is a X-linked recessive disease; is a intellectual disability; is a impulse control disorder; is a syndrome; is a amino acid metabolic disorder
